Set: PMC3116111__F1
Species: Homo sapiens
Database: Harmonizome dataset PFOCR Pathway Figure Associations 2024
Description: Graphical representation of the candidate genes involved in the pharmacodynamics of doxorubicin in a stylized cancer cell (Pathway Figure Optical Character Recognition, )
Study: PMC3116111
Link: https://pfocr.wikipathways.org/figures/PMC3116111__F1.html
Set type: pathway
Association: protein-pathway associations extracted from figures in published literature
Measurement: association by literature curation

Genes (17):
ABCB1, ABCC1, ABCC2, ABCG2, CAT, ERCC2, GPX1, MLH1, MSH2, NFKB1, NOS3, RALBP1, SLC22A16, SOD1, TOP2A, TP53, XDH
